Organism: Mus musculus
Source: miEAA, GO Annotations indirect mature

microRNAs (1):
- mmu-miR-124-3p

microRNA set: high-density lipoprotein particle receptor activity (GO:0070506)
